GO0003222 ventricular trabecula myocardium morphogenesis
Rattus norvegicus, miEAA, miRWalk GO mature

microRNAs (1):
rno-miR-34a-5p
